# regulation of steroid metabolic process

Organism: Homo sapiens
Source: Harmonizome dataset GO Biological Process Annotations 2025
Set type: biological process
Association: gene-biological process associations from curated gene annotations
Measurement: association by literature curation

Any process that modulates the frequency, rate or extent of the chemical reactions and pathways involving steroids. (Gene Ontology, GO_0019218)

Genes (23):
- ABCA2 (ATP binding cassette subfamily A member 2)
- ABCB11 (ATP binding cassette subfamily B member 11)
- ABCG1 (ATP binding cassette subfamily G member 1)
- ACADL (acyl-CoA dehydrogenase long chain)
- ACADVL (acyl-CoA dehydrogenase very long chain)
- APOE (apolipoprotein E)
- ARV1 (ARV1 fatty acid homeostasis modulator)
- ASAH1 (N-acylsphingosine amidohydrolase 1)
- CD163L1 (CD163 molecule like 1)
- DGKQ (diacylglycerol kinase theta)
- EPHX2 (epoxide hydrolase 2)
- FMO5 (flavin containing dimethylaniline monoxygenase 5)
- GNB3 (G protein subunit beta 3)
- NR1H4 (nuclear receptor subfamily 1 group H member 4)
- NR5A1 (nuclear receptor subfamily 5 group A member 1)
- PANK2 (pantothenate kinase 2)
- RORA (RAR related orphan receptor A)
- RORC (RAR related orphan receptor C)
- STUB1 (STIP1 homology and U-box containing protein 1)
- SYCP2 (synaptonemal complex protein 2)
- TTC39B (tetratricopeptide repeat domain 39B)
- UGT1A1 (UDP glucuronosyltransferase family 1 member A1)
- UGT1A8 (UDP glucuronosyltransferase family 1 member A8)

Link: http://amigo.geneontology.org/amigo/term/GO:0019218
